# Neuroendocrine cell, Pancreas

Organism: Homo sapiens
Source: CellMarker 2.0
Tissue: Pancreas
Condition: normal

Marker genes (1):
- SV2A (synaptic vesicle glycoprotein 2A): reported as SV2; experiment (PMID 11021834)

Cell Ontology: CL:0000165
Papers: Synaptic vesicle protein 2, A new neuroendocrine cell marker. The American journal of pathology 2000 (PMID 11021834)
